Phenotype: hexokinase activity
Species: Danio rerio
Database: ZFIN single-gene phenotypes, by affected structure or process
Description: Catalysis of the reaction: ATP + D-hexose = ADP + D-hexose 6-phosphate.
Identifier: GO:0004396
Parent terms: is a phosphotransferase activity, alcohol group as acceptor; is a carbohydrate kinase activity
Aspect: molecular function

Genes whose perturbation gives this phenotype (1):
- nr3c1 (nuclear receptor subfamily 3, group C, member 1 (glucocorticoid receptor)): (increased occurrence) nr3c1<ca401/ca401> ZDB-PUB-190403-12
